Organism: Homo sapiens
Source: miEAA, miRPathDB GO Molecular function mature

microRNAs (1):
- hsa-miR-186-5p

microRNA set: phosphate ion binding
